Relations of Homo sapiens VAMP2 in curated interaction databases, through Pathway Commons

VAMP2 interacts with ABCC2 (BioGRID) [PMID 22939629]; ACAA2 (BioGRID) [PMID 22939629]; ACAD9 (BioGRID) [PMID 22939629]; ANKFY1 (BioGRID) [PMID 34079125]; AQP6 (IntAct/BioGRID) [PMID 32296183]; ARF6 (BioGRID) [PMID 34079125]; ARL13B (IntAct/BioGRID) [PMID 32296183]; ATP13A2 (IntAct/BioGRID) [PMID 22645275]; ATP2A1 (BioGRID) [PMID 34079125]; ATP4A (BioGRID) [PMID 17255364]; ATP6V0A1 (BioGRID) [PMID 22939629]; B3GAT1 (BioGRID) [PMID 34079125]; BAG6 (BioGRID) [PMID 20676083]; BCAP31 (BioGRID) [PMID 9396746]; C11orf52 (BioGRID) [PMID 34079125]; CALM1 (BioGRID) [PMID 22939629]; CALM2 (BioGRID) [PMID 22939629]; CALM3 (BioGRID) [PMID 22939629]; CAV1 (BioGRID) [PMID 34079125]; CDC42 (BioGRID) [PMID 31871319]; CENPM (BioGRID) [PMID 33961781]; CERS4 (IntAct/BioGRID) [PMID 32296183]; CFTR (IntAct) [PMID 36012204]; COX8A (BioGRID) [PMID 34079125]; CPLX1 (IntAct/DIP/BioGRID/HPRD) [PMID 11832227, 21785412, 21785414].
VAMP2 interacts with CPLX2 (HPRD) [PMID 12200427]; CREB3L1 (IntAct/BioGRID) [PMID 32296183]; CXADR (BioGRID) [PMID 34079125]; DDX39A (BioGRID) [PMID 32393512]; DGUOK (BioGRID) [PMID 26186194]; DIRAS3 (BioGRID) [PMID 34079125]; DNAJB1 (BioGRID) [PMID 33961781]; DNAJC5 (BIND/IntAct/BioGRID) [PMID 15610015, 29997244]; DPP4 (BioGRID) [PMID 34709727]; EBAG9 (BioGRID) [PMID 34079125]; EBP (IntAct/BioGRID) [PMID 32296183]; ELOVL5 (BioGRID) [PMID 34079125]; ERGIC1 (BioGRID) [PMID 34079125]; ERGIC3 (IntAct/BioGRID) [PMID 32296183]; EXOC3 (BioGRID) [PMID 23897890]; FKBP2 (BioGRID) [PMID 22956769]; FLOT1 (BioGRID) [PMID 22939629, 34079125]; FLOT2 (BioGRID) [PMID 22939629]; GET3 (BioGRID) [PMID 20676083]; GJA1 (BioGRID) [PMID 34079125]; GJD3 (BioGRID) [PMID 34079125]; GOLGA1 (BioGRID) [PMID 34079125]; HGS (BioGRID/HPRD) [PMID 12847087]; HIBADH (IntAct/BioGRID) [PMID 32296183]; HRAS (IntAct/BioGRID) [PMID 30194290, 30639242].
VAMP2 interacts with HSD17B11 (BioGRID) [PMID 34079125]; HSD17B13 (IntAct/BioGRID) [PMID 32296183]; HSD17B4 (BioGRID) [PMID 22939629]; HSD3B7 (BioGRID) [PMID 34079125]; HSPA8 (BioGRID) [PMID 22939629]; HUWE1 (BioGRID) [PMID 26496610]; IFITM1 (BioGRID) [PMID 34709727]; IFITM3 (BioGRID) [PMID 34709727]; ILF3 (BioGRID) [PMID 22939629]; IQCB1 (IntAct/BioGRID) [PMID 21565611]; JAGN1 (IntAct/BioGRID) [PMID 32296183]; KASH5 (IntAct/BioGRID) [PMID 32296183]; KCNK3 (IntAct) [PMID 36012204]; KRAS (IntAct/BioGRID) [PMID 30194290, 34079125]; LAMP1 (IntAct/BioGRID) [PMID 29568061, 34079125]; LAMP2 (BioGRID) [PMID 34079125]; LAMP3 (BioGRID) [PMID 34079125]; LAMTOR1 (BioGRID) [PMID 34079125]; LAMTOR3 (BioGRID) [PMID 22939629]; LGALS3 (BioGRID) [PMID 33961781]; LMNA (BioGRID) [PMID 24623722]; LPAR1 (BioGRID) [PMID 26186194]; LYN (BioGRID) [PMID 34079125]; MAP1LC3B (BioGRID) [PMID 27791468]; MAPT (IntAct) [PMID 35063084].
VAMP2 interacts with MARCHF8 (IntAct/BioGRID) [PMID 32296183]; MARCKS (BioGRID) [PMID 34079125]; MUC1 (IntAct/BioGRID) [PMID 28514442]; NAPA (BioGRID/HPRD) [PMID 7622514, 8973549, 22939629, 33961781, 35271311]; NAPB (HPRD) [PMID 9817754]; NAPG (BioGRID) [PMID 33961781]; NRAS (IntAct/BioGRID) [PMID 30194290]; NSF (BioGRID/HPRD) [PMID 8973549, 35271311]; NTNG1 (BioGRID) [PMID 33961781]; NUFIP1 (BioGRID) [PMID 26186194]; OCLN (BioGRID) [PMID 34079125]; PPM1H (IntAct/BioGRID) [PMID 27880917]; PRDX5 (BioGRID) [PMID 22939629]; PRKD3 (IntAct/HPRD) [PMID 17196367]; RAB11A (BioGRID) [PMID 34079125]; RAB11B (BioGRID) [PMID 35271311]; RAB2A (BioGRID) [PMID 34079125]; RAB35 (BioGRID) [PMID 34079125]; RAB3B (BioGRID) [PMID 34079125]; RAB4A (BioGRID) [PMID 34079125]; RAB5A (BioGRID) [PMID 34079125]; RAB5C (BioGRID) [PMID 34079125]; RAB7A (BioGRID) [PMID 34432599]; RAB9A (BioGRID) [PMID 34079125]; RABAC1 (BioGRID/HPRD) [PMID 9341137].
VAMP2 interacts with RAC1 (BioGRID) [PMID 31871319]; RAC2 (BioGRID) [PMID 31871319]; RHOA (BioGRID) [PMID 31871319]; RHOB (BioGRID) [PMID 34079125]; RHOC (BioGRID) [PMID 31871319]; RHOG (BioGRID) [PMID 31871319]; RND1 (BioGRID) [PMID 31871319]; RPS12 (BioGRID) [PMID 22939629]; RPS27A (BioGRID) [PMID 22939629]; S100A16 (BioGRID) [PMID 22939629]; SCFD1 (BioGRID) [PMID 22939629]; SCGN (BioGRID) [PMID 33961781]; SCN3B (IntAct/BioGRID) [PMID 32296183]; SDCBP (HPRD) [PMID 15276154]; SEC22B (BioGRID) [PMID 22939629]; SEC62 (BioGRID) [PMID 34079125]; SEPTIN9 (BioGRID) [PMID 22939629]; SF1 (BioGRID) [PMID 22939629]; SFXN3 (BioGRID) [PMID 22939629]; SLC14A1 (BioGRID) [PMID 33961781]; SLC25A6 (BioGRID) [PMID 22939629]; SLC30A5 (BioGRID) [PMID 22939629]; SLC30A8 (IntAct/BioGRID) [PMID 32296183]; SLC6A4 (BioGRID) [PMID 24878716]; SLC7A14 (IntAct/BioGRID) [PMID 32296183].
VAMP2 interacts with SNAP23 (BIND/BioGRID/HPRD) [PMID 10713150, 10820264, 12828989, 15610015, 35271311]; SNAP25 (IntAct/DIP/BioGRID/HPRD) [PMID 7961655, 8999968, 9030619, 9817754, 11524423, 11832227 and 8 more]; SNAP29 (IntAct/BioGRID) [PMID 25416956, 33961781]; SNCA (IntAct/BioGRID) [PMID 20798282, 23100443, 29608598, 31686426]; SRGAP3 (BioGRID) [PMID 33961781]; SSUH2 (BioGRID) [PMID 33961781]; STX11 (IntAct/BioGRID/HPRD) [PMID 10036234, 28514442, 33961781]; STX12 (IntAct/BioGRID/HPRD) [PMID 9817754, 12847087, 26186194, 28514442, 33961781]; STX19 (IntAct/BioGRID) [PMID 26186194, 28514442, 33961781]; STX1A (IntAct/BioGRID/HPRD) [PMID 7553862, 9030619, 10100611, 10449403, 11832227, 12093152 and 5 more]; STX1B (IntAct/BioGRID/HPRD) [PMID 12093152, 32296183]; STX2 (IntAct/BioGRID) [PMID 12828989, 29360461, 32296183]; STX3 (IntAct/BioGRID) [PMID 12828989, 26186194, 28514442, 29360461, 33961781]; STX4 (IntAct/BioGRID/HPRD) [PMID 8760387, 8973549, 10194441, 10820264, 12517971, 12853575 and 5 more]; STX6 (BioGRID/HPRD) [PMID 12853575, 33961781, 34079125]; STX7 (IntAct/BioGRID/HPRD) [PMID 11278762, 26186194, 26344197, 28514442, 33961781, 34079125]; STX8 (BioGRID/HPRD) [PMID 11278762, 33961781]; STXBP2 (HPRD) [PMID 12773094]; STXBP3 (BioGRID) [PMID 12832401]; SYP (BioGRID/HPRD) [PMID 12485399, 33961781]; SYPL1 (IntAct/BioGRID/HPRD) [PMID 10370136, 28514442, 33961781, 35271311]; SYT1 (BioGRID/HPRD) [PMID 8999968, 22890573]; TAX1BP3 (BioGRID) [PMID 22939629]; TCTN2 (IntAct/BioGRID) [PMID 26638075]; TDP1 (BioGRID) [PMID 22939629].
VAMP2 interacts with TFRC (BioGRID) [PMID 34709727, 35271311]; TGOLN2 (IntAct/BioGRID) [PMID 29568061]; TIMM50 (BioGRID) [PMID 22939629]; TMED10 (BioGRID) [PMID 22939629]; TMEM101 (IntAct/BioGRID) [PMID 32296183]; TMEM17 (IntAct/BioGRID) [PMID 26638075]; TMEM185A (BioGRID) [PMID 33961781]; TMEM216 (IntAct/BioGRID) [PMID 26638075]; TMEM31 (BioGRID) [PMID 32296183]; TMEM86B (IntAct/BioGRID) [PMID 32296183]; TMPRSS11B (BioGRID) [PMID 34709727]; TMPRSS4 (BioGRID) [PMID 34709727]; TMT1A (BioGRID) [PMID 34079125]; TPCN2 (IntAct/BioGRID) [PMID 28514442, 33961781]; TRAP1 (BioGRID) [PMID 22939629]; TRIM67 (BioGRID) [PMID 36215168]; TRPC3 (BIND/HPRD) [PMID 15327778]; UBA52 (BioGRID) [PMID 22939629]; UBAP2L (BioGRID) [PMID 22939629]; UBB (BioGRID) [PMID 22939629]; UBC (IntAct/BioGRID) [PMID 22118466, 22939629]; UBE2M (BioGRID) [PMID 22939629]; UBXN1 (BioGRID) [PMID 22939629]; UNC13B (BioGRID/HPRD) [PMID 8999968]; USP7 (BioGRID) [PMID 22939629].
VAMP2 interacts with VAMP3 (BioGRID/HPRD) [PMID 8973549, 9817754, 11278762, 12130530, 35271311]; VAMP7 (HPRD) [PMID 11278762, 12853575]; VAMP8 (BioGRID/HPRD) [PMID 10336434, 11278762, 12130530]; VAPA (BioGRID/HPRD) [PMID 9657962, 22939629]; VAPB (BioGRID/HPRD) [PMID 9920726]; VCP (IntAct/BioGRID) [PMID 27762274, 32814053]; VMA21 (IntAct/BioGRID) [PMID 32296183]; VTI1B (HPRD) [PMID 11278762, 12853575]; WASH3P (BioGRID) [PMID 33961781]; WDFY1 (IntAct/BioGRID) [PMID 28514442, 33961781, 35271311]; ZFPL1 (BioGRID) [PMID 34079125].
VAMP2 is in a complex with CPLX1 (CORUM) [PMID 7553862, 15911881]; CPLX2 (CORUM) [PMID 7553862]; CPLX3 (CORUM) [PMID 15911881]; CPLX4 (CORUM) [PMID 15911881]; NAPB (CORUM) [PMID 9817754]; PRKCZ (CORUM) [PMID 17313651]; SNAP23 (CORUM) [PMID 10036234, 16920918]; SNAP25 (CORUM) [PMID 7553862, 9817754, 14769786, 15911881]; STX11 (CORUM) [PMID 10036234]; STX12 (CORUM) [PMID 9817754, 14769786]; STX1A (CORUM) [PMID 7553862, 15911881]; STX3 (CORUM) [PMID 15911881]; STX4 (CORUM) [PMID 16920918]; VAMP3 (CORUM) [PMID 9817754]; WDFY2 (CORUM) [PMID 17313651].